GO term: single-stranded DNA 3'-5' DNA exonuclease activity
Species: Sus scrofa
Database: Gene Ontology annotations
Description: Catalysis of the sequential cleavage of mononucleotides from a free 3' terminus of a single-stranded DNA molecule.
Identifier: GO:0008310
Synonyms: single-stranded DNA 3'-5' exodeoxyribonuclease activity
Parent terms: is a 3'-5'-DNA exonuclease activity; is a single-stranded DNA exodeoxyribonuclease activity
Aspect: molecular function
Evidence codes: IBA biological aspect of ancestor; IEA electronic annotation

Genes annotated directly (5):
- EXD2 (exonuclease 3'-5' domain containing 2): enables, IEA; IBA
- POLG (DNA polymerase gamma, catalytic subunit): enables, IBA; IEA
- MEIOB (meiosis specific with OB-fold): enables, IBA; IEA
- POLE (DNA polymerase epsilon, catalytic subunit): enables, IBA
- ISG20 (interferon stimulated exonuclease gene 20): enables, IEA
